GLIS1 (GLIS family zinc finger 1)
Homo sapiens, ChEA3 tissue library, all tissues

Content: genes co-expressed with the factor in samples of this tissue

Co-expressed genes (300):
LCNL1, MYOC, LOXL1, SLC4A11, EFEMP2, MXRA8, EVC, MGARP, PCOLCE, WNT5B, COL6A1, EHD2, SYDE1, COL4A3, LOXL2, VASN, FGF10, TRAM2, GRM1, DDR2, PARVA, TWIST2, FSTL1, ADGRA2, COL6A2,
PDGFRB, COL8A2, RAB11FIP5, CLMP, COL5A1, CRIM1, FBN1, COL8A1, FAM114A1, CD248, GAS6, ITGA11, FN1, CD200R1L, FRMD6, SSC5D, FKBP10, MMP2, RCN3, TWIST1, MYLK, LGALS1, TIMP2, FOXC2, RBM17P4,
KIRREL1, COL6A3, CREB3L1, MRC2, COL1A1, MYL9, CTC-498M16.3, CTD-2561J22.3, CKAP4, COL12A1, CAVIN1, HEG1, COL16A1, TGFB1I1, COL4A4, MRGPRF, KANK2, PXDN, MYL6BP1, P3H3, EMILIN1, LAMB1, EXT1, MYOF, NGF,
MICAL2, KDELR3, NTN4, SCARF2, CALU, CCDC80, SERPINH1, STC2, LRP1, ACTN1, ITGBL1, FBLN5, CAV1, BMP1, TAGLN, LOX, ADAMTS2, CD151, SLC12A4, SH3BP4, PRRX1, PHLDB1, LAMC1, GREM1, MEIOSIN,
MARVELD1, LTBP2, CTD-2207O23.12, COPZ2, PLOD1, SPARC, MXRA7, IGFBP7, NDST1, RECK, VEGFC, PAMR1, NFATC4, TPM4, CALD1, COL5A2, ARHGEF17, PRRX2, FKBP9, AFAP1, HTRA1, GNG12, NNMT, ADAM33, ITGB5,
PDLIM7, IGFBP4, MYO1C, ITGB1, LAMB2, PTGDS, FHL2, TNFRSF11B, PCDHGB5, CDH11, PTPRM, PHLDA3, FBLN2, NID2, B3GNT9, SPOCK1, SH3PXD2A, THBS1, THY1, COL1A2, BGN, DKK3, CHPF2, CYTH3, LPAR1,
AJAP1, SORBS3, TEAD1, TPM2, ZC3H7B, FZD2, GALNT10, GPX8, HDLBP, SLC39A13, ZNF469, ADM, SKI, RPS6KA2, IGFBP6, ALDH1L2, CCN1, FLNA, RRAS, SHC1, TMEM119, LAMA4, CTIF, GPR176, WNT5A,
PTK7, NBL1, C1orf198, CEMIP, LTBP1, SEC24D, SEC61A1, SMTN, NR1D1, ADAMTSL1, MYH9, TBX2, CREB3L2, ZCCHC24, ABL1, SEPTIN11, LMNA, GPC1, BDNF, POFUT2, ARSJ, LAYN, ZNF669, CA12, TRIO,
P3H1, PLPP4, ADAM9, TGFBI, THBS2, NIBAN2, FERMT2, IFNWP19, CHPF, RP11-680G24.4, PXDC1, PFKP, CCN2, SELENOM, SNX33, COL4A2, KCNMA1, MMP14, CCBE1, ABI3BP, CSPG4, JCAD, NFIC, PES1P1, MARCHF4,
PCDHGA12, ATP2B4, VCL, CLIC4, MAP4, CYB5R3, VIM, TSPAN9, NFIX, UACA, FOXD1, FBLN1, MKX, NID1, PTGFR, DAB2, MEGF6, YBX1P6, CRTAP, RP11-731J8.1, CDC42EP1, CITED2, NT5E, ADAMTS12, CSRP1,
CDK15, GALNT2, RRBP1, ANXA5, OXTR, ACKR4, ADAMTS7P3, SCARA3, MTCL1, ANXA6, FGF5, GRAMD2B, LTBP3, PDGFC, TUBB6, RARG, TSPAN4, PKD2, LMO7, ANKRD52, AEBP1, CTHRC1, ZHX3, PIP5K1C, TWSG1,
CD81, ACTN4, SLC39A7, ATOH8, RIN1, TRIP6, PODN, PRSS23, RAI14, CYBRD1, SDF4, FAM90A12, SPOCD1, DAPK3, PSG5, RAB23, ATN1, ARHGAP22, MCHR1, PALLD, ANTXR1, AC090094.1, CAPN2, CLEC3B, TNFRSF12A
